Phenotype: mitotic sister chromatid separation in absence of mitotic spindle
Species: Schizosaccharomyces pombe
Database: PomBase single-locus phenotype annotations
Description: A cellular process phenotype observed in the vegetative growth phase of the life cycle in which mitotic sister chromatid separation begins when the mitotic spindle is not present.
Identifier: FYPO:0007125
Synonyms: mitotic chromosome separation in absence of mitotic spindle; mitotic sister chromatid separation in absence of mitotic spindle during vegetative growth; mitotic sister chromatid separation without mitotic spindle
Parent terms: is a abnormal mitotic sister chromatid separation
Child terms with annotated genes: mitotic sister chromatid separation during interphase (1)

Genes whose perturbation gives this phenotype (1):
- bub1 (protein kinase Bub1): bub1delta (deletion, microscopy) PMID:9864354

Further genes annotated to more specific terms (1):
mis4
